Organism: Homo sapiens
Source: miEAA, miRTarBase mature

microRNAs (25):
hsa-miR-122b-5p, hsa-miR-1244, hsa-miR-128-3p, hsa-miR-133a-5p, hsa-miR-138-5p, hsa-miR-142-3p, hsa-miR-155-5p, hsa-miR-199a-3p, hsa-miR-199b-3p, hsa-miR-216a-3p, hsa-miR-27a-3p, hsa-miR-27b-3p, hsa-miR-3129-5p, hsa-miR-3529-5p, hsa-miR-3681-3p, hsa-miR-379-5p, hsa-miR-4255, hsa-miR-4451, hsa-miR-4650-3p, hsa-miR-5008-3p, hsa-miR-513a-5p, hsa-miR-6131, hsa-miR-6737-3p, hsa-miR-6889-3p, hsa-miR-7157-3p

microRNA set: CSRP2
